Organism: Macaca mulatta
Source: Gene Ontology annotations
Aspect: biological process
Evidence codes: IEA electronic annotation

Genes annotated directly: involved in, IEA (6):
- CARD9 (caspase recruitment domain family member 9)
- IRAK4 (interleukin 1 receptor associated kinase 4)
- JAGN1 (jagunal homolog 1)
- KMT2E (lysine methyltransferase 2E (inactive))
- SLC11A1 (solute carrier family 11 member 1)
- WDR1 (WD repeat domain 1)

Further genes annotated to more specific terms (12):
ANXA3, ARG1, AZU1, DAO, ELANE, F2, MPO, PCYOX1L, STXBP2, STXBP3, TREM1, VAMP7

GO term: neutrophil mediated immunity
Any process involved in the carrying out of an immune response by a neutrophil.
Identifier: GO:0002446
Parent terms: is a myeloid leukocyte mediated immunity
Child terms with annotated genes: neutrophil degranulation (4); neutrophil mediated cytotoxicity (8)
